Organism: Rattus norvegicus
Source: miRDB v6.0
Method: targets predicted by MirTarget, scored from 50 to 100; a score above 80 is most likely real

Predicted targets, score 80 to 90 (35):
- Skp2 (S-phase kinase associated protein 2)
- Ubp1 (upstream binding protein 1)
- Kcnj3 (potassium inwardly-rectifying channel, subfamily J, member 3)
- Ubac2 (UBA domain containing 2)
- Mylip (myosin regulatory light chain interacting protein)
- Ugcg (UDP-glucose ceramide glucosyltransferase)
- Crbn (cereblon)
- Adm (adrenomedullin)
- Anks1a (ankyrin repeat and sterile alpha motif domain containing 1A)
- Ing3 (inhibitor of growth family, member 3)
- Add3 (adducin 3)
- Wdr37 (WD repeat domain 37)
- Fam91a1 (family with sequence similarity 91, member A1)
- Ywhah (tyrosine 3-monooxygenase/tryptophan 5-monooxygenase activation protein, eta)
- Pax6 (paired box 6)
- Mylk (myosin light chain kinase)
- Hhip (Hedgehog-interacting protein)
- Prpf40a (pre-mRNA processing factor 40A)
- Smim13 (small integral membrane protein 13)
- Dlx3 (distal-less homeobox 3)
- Ret (ret proto-oncogene)
- Tyms (thymidylate synthetase)
- Kirrel3 (kirre like nephrin family adhesion molecule 3)
- Grb7 (growth factor receptor bound protein 7)
- Hapln2 (hyaluronan and proteoglycan link protein 2)
- Ccdc22 (CCC complex scaffolding subunit CCDC22)
- Ublcp1 (ubiquitin-like domain containing CTD phosphatase 1)
- Tmpo (thymopoietin)
- Fads1 (fatty acid desaturase 1)
- Creb5 (cAMP responsive element binding protein 5)
- Cbfb (core-binding factor subunit beta)
- Trhde (thyrotropin-releasing hormone degrading enzyme)
- Mrpl47 (mitochondrial ribosomal protein L47)
- Epc1 (enhancer of polycomb 1)
- Jam3 (junctional adhesion molecule 3)

Predicted targets, score 90 to 100 (18):
Bclaf3 Arrb2 Oxr1 Sgk1 Ets1 Socs5 Best3 Sorcs3 Crebrf Reep3 Synj1 Zfp644 Afap1l1 Ankrd17 Nr1d2 Usp33 Usp48 Rasd1

Transcript models since retired from RefSeq, score 80 or more (1):
NM_001105894

microRNA: rno-miR-365-3p
